Organism: Homo sapiens
Source: miEAA, miRPathDB Reactome mature

microRNAs (25):
- hsa-let-7a-5p
- hsa-miR-126-3p
- hsa-miR-143-3p
- hsa-miR-146a-5p
- hsa-miR-200b-3p
- hsa-miR-200c-3p
- hsa-miR-30a-3p
- hsa-miR-30d-3p
- hsa-miR-3143
- hsa-miR-365a-3p
- hsa-miR-425-3p
- hsa-miR-429
- hsa-miR-433-3p
- hsa-miR-4632-3p
- hsa-miR-4643
- hsa-miR-4802-3p
- hsa-miR-5089-3p
- hsa-miR-543
- hsa-miR-663a
- hsa-miR-6717-5p
- hsa-miR-6750-5p
- hsa-miR-6822-5p
- hsa-miR-8053
- hsa-miR-96-3p
- hsa-miR-99b-3p

microRNA set: DAP12 interactions
